Gene set: vasculature development
Species: Homo sapiens
Database: Harmonizome dataset GO Biological Process Annotations 2025
Description: The process whose specific outcome is the progression of the vasculature over time, from its formation to the mature structure. The vasculature is an interconnected tubular multi-tissue structure that contains fluid that is actively transported around the organism. (Gene Ontology, GO_0001944)
Link: http://amigo.geneontology.org/amigo/term/GO:0001944
Set type: biological process
Association: gene-biological process associations from curated gene annotations
Measurement: association by literature curation

Genes (20):
- ACVR2B (activin A receptor type 2B)
- ACVRL1 (activin A receptor like type 1)
- APLNR (apelin receptor)
- BMP2 (bone morphogenetic protein 2)
- BMP4 (bone morphogenetic protein 4)
- BMPR2 (bone morphogenetic protein receptor type 2)
- CALCA (calcitonin related polypeptide alpha)
- ERRFI1 (ERBB receptor feedback inhibitor 1)
- FBXW7 (F-box and WD repeat domain containing 7)
- FLT4 (fms related receptor tyrosine kinase 4)
- FOXF1 (forkhead box F1)
- NOTCH4 (notch receptor 4)
- PDGFRA (platelet derived growth factor receptor alpha)
- PDGFRB (platelet derived growth factor receptor beta)
- PIK3CA (phosphatidylinositol-4,5-bisphosphate 3-kinase catalytic subunit alpha)
- QKI (QKI, KH domain containing RNA binding)
- SOX18 (SRY-box transcription factor 18)
- STK11 (serine/threonine kinase 11)
- STRA6 (signaling receptor and transporter of retinol STRA6)
- TCF21 (transcription factor 21)
